Compound: II-B08
Species: Homo sapiens
Database: Probes & Drugs

Targets (7):
- ACP1 (acid phosphatase 1): biochemical pActivity 4.51
- PTPN1 (protein tyrosine phosphatase non-receptor type 1): biochemical pActivity 4.84
- PTPN11 (protein tyrosine phosphatase non-receptor type 11): biochemical pActivity 5.05; cellular pActivity 5.26
- PTPN13 (protein tyrosine phosphatase non-receptor type 13): biochemical pActivity 4.69
- PTPN22 (protein tyrosine phosphatase non-receptor type 22): biochemical pActivity 4.6
- PTPN6 (protein tyrosine phosphatase non-receptor type 6): biochemical pActivity 4.8
- PTPRC (protein tyrosine phosphatase receptor type C): biochemical pActivity 4.52
